Relations of Homo sapiens TSBP1 in curated interaction databases, through Pathway Commons

TSBP1 interacts with ARHGAP18 (BioGRID) [PMID 35271311]; CHD3 (HPRD) [PMID 16169070]; FBXO7 (BioGRID) [PMID 27503909]; GEMIN4 (HPRD) [PMID 12869526]; GIT1 (HPRD) [PMID 16169070]; IMMT (HPRD) [PMID 16169070]; VIM (HPRD) [PMID 16169070].